Organism: Homo sapiens
Source: Enrichr library Rare Diseases GeneRIF Gene Lists
Set type: genes associated with a disease
Resource: https://www.ncbi.nlm.nih.gov/gene/about-generif

Genes (35):
- PRSS1 (serine protease 1)
- REG1A (regenerating family member 1 alpha)
- USF2 (upstream transcription factor 2, c-fos interacting)
- GGT1 (gamma-glutamyltransferase 1)
- MIR222 (microRNA 222)
- ADD3 (adducin 3)
- SPINK1 (serine peptidase inhibitor Kazal type 1)
- CXCR2 (C-X-C motif chemokine receptor 2)
- MAOA (monoamine oxidase A)
- GPBAR1 (G protein-coupled bile acid receptor 1)
- NCAM1 (neural cell adhesion molecule 1)
- TLR7 (toll like receptor 7)
- HNF1B (HNF1 homeobox B)
- MX1 (MX dynamin like GTPase 1)
- PRKCSH (PRKCSH beta subunit of glucosidase II)
- IL33 (interleukin 33)
- MTOR (mechanistic target of rapamycin kinase)
- WDR19 (WD repeat domain 19)
- SEC63 (SEC63 protein translocation regulator)
- MKI67 (marker of proliferation Ki-67)
- KRAS (KRas proto-oncogene, GTPase)
- MIR145 (microRNA 145)
- PPP2R2A (protein phosphatase 2 regulatory subunit Balpha)
- INVS (inversin)
- GLIS2 (GLIS family zinc finger 2)
- NOTCH2 (notch receptor 2)
- PRKCI (protein kinase C iota)
- CXCL8 (C-X-C motif chemokine ligand 8)
- BIRC5 (baculoviral IAP repeat containing 5)
- CDH1 (cadherin 1)
- HAMP (hepcidin antimicrobial peptide)
- CD14 (CD14 molecule)
- PKHD1 (PKHD1 ciliary IPT domain containing fibrocystin/polyductin)
- AZU1 (azurocidin 1)
- SMAD4 (SMAD family member 4)

Set: Bile duct cysts
